Organism: Saccharomyces cerevisiae S288C
Source: Saccharomyces Genome Database phenotype annotations

Genes whose perturbation gives this phenotype (69):
- ADE57 (bifunctional aminoimidazole ribotide synthase/glycinamide ribotide synthase): null, systematic mutation set, ≥ 50% reduction in growth relative to wt; involved a primary genome-wide screen, a repeat of the sen PMID:38778133
- ADE6 (phosphoribosylformylglycinamidine synthase): null, systematic mutation set, ≥ 50% reduction in growth relative to wt; involved a primary genome-wide screen, a repeat of the sen PMID:38778133
- ADE8 (phosphoribosylglycinamide formyltransferase): null, systematic mutation set, ≥ 50% reduction in growth relative to wt; involved a primary genome-wide screen, a repeat of the sen PMID:38778133
- ALD2 (aldehyde dehydrogenase (NAD(+)) ALD2): null, heterozygous diploid, systematic mutation set PMID:14718172
- APM1 (Apm1p): null, heterozygous diploid, systematic mutation set PMID:14718172
- BLI1 (Bli1p): null, heterozygous diploid, systematic mutation set PMID:14718172
- CBF2 (Cbf2p): null, heterozygous diploid, systematic mutation set PMID:14718172
- CDC25 (Ras family guanine nucleotide exchange factor CDC25): null, heterozygous diploid, systematic mutation set PMID:14718172
- COX7 (cytochrome c oxidase subunit VII): null, heterozygous diploid, systematic mutation set PMID:14718172
- DBP7 (putative ATP-dependent RNA helicase): null, systematic mutation set, ≥ 50% reduction in growth relative to wt; involved a primary genome-wide screen, a repeat of the sen PMID:38778133
- DID4 (ESCRT-III subunit protein DID4): null, heterozygous diploid, systematic mutation set PMID:14718172
- EDE1 (Ede1p): null, heterozygous diploid, systematic mutation set PMID:14718172
- ELM1 (serine/threonine protein kinase ELM1): null, heterozygous diploid, systematic mutation set PMID:14718172
- FAR7 (Far7p): null, heterozygous diploid, systematic mutation set PMID:14718172
- FCF2 (Fcf2p): null, heterozygous diploid, systematic mutation set PMID:14718172
- FMP30 (N-acetylphosphatidylethanolamine-hydrolyzing phospholipase D): null, heterozygous diploid, systematic mutation set PMID:14718172
- GAL11 (Gal11p): null, heterozygous diploid, systematic mutation set PMID:14718172
- GCN4 (amino acid starvation-responsive transcription factor GCN4): null, heterozygous diploid, systematic mutation set PMID:14718172
- GPT2 (bifunctional glycerol-3-phosphate/glycerone-phosphate O-acyltransferase GPT2): null, heterozygous diploid, systematic mutation set PMID:14718172
- GTB1 (Gtb1p): null, heterozygous diploid, systematic mutation set PMID:14718172
- HAC1 (transcription factor HAC1): null, heterozygous diploid, systematic mutation set PMID:14718172
- HAP4 (transcription factor HAP4): null, heterozygous diploid, systematic mutation set PMID:14718172
- HMS1 (Hms1p): null, heterozygous diploid, systematic mutation set PMID:14718172
- HSC82 (Hsp90 family chaperone HSC82): null, heterozygous diploid, systematic mutation set PMID:14718172
- IRC20 (E3 ubiquitin-protein ligase IRC20): null, heterozygous diploid, systematic mutation set PMID:14718172
- JEN1 (monocarboxylate/H+ symporter): null, heterozygous diploid, systematic mutation set PMID:14718172
- KEX2 (kexin KEX2): null, systematic mutation set, ≥ 50% reduction in growth relative to wt; involved a primary genome-wide screen, a repeat of the sen PMID:38778133
- KGD4 (alpha-ketoglutarate dehydrogenase subunit KGD4): null, heterozygous diploid, systematic mutation set PMID:14718172
- KNS1 (serine/threonine protein kinase KNS1): null, heterozygous diploid, systematic mutation set PMID:14718172
- LCB1 (serine C-palmitoyltransferase LCB1): null, heterozygous diploid, systematic mutation set PMID:14718172
- LCB2 (serine C-palmitoyltransferase LCB2): null, heterozygous diploid, systematic mutation set PMID:14718172
- MCD4 (mannose-ethanolamine phosphotransferase MCD4): null, heterozygous diploid, systematic mutation set PMID:14718172
- MDR1 (GTPase-activating protein MDR1): null, heterozygous diploid, systematic mutation set PMID:14718172
- NDL1 (Ndl1p): null, heterozygous diploid, systematic mutation set PMID:14718172
- NPR3 (Npr3p): null, heterozygous diploid, systematic mutation set PMID:14718172
- OST3 (dolichyl-diphosphooligosaccharide--protein glycotransferase OST3): null, heterozygous diploid, systematic mutation set PMID:14718172
- PAC10 (tubulin-binding prefolding complex subunit PAC10): null, heterozygous diploid, systematic mutation set PMID:14718172
- PET112 (glutamyl-tRNA(Gln) amidotransferase subunit PET112): null, heterozygous diploid, systematic mutation set PMID:14718172
- PET20 (Pet20p): null, heterozygous diploid, systematic mutation set PMID:14718172
- PEX2 (ubiquitin-protein ligase peroxin 2): null, heterozygous diploid, systematic mutation set PMID:14718172
- PIM1 (ATP-dependent Lon protease PIM1): null, heterozygous diploid, systematic mutation set PMID:14718172
- PIN3 (Pin3p): null, heterozygous diploid, systematic mutation set PMID:14718172
- RAD34 (Rad34p): null, heterozygous diploid, systematic mutation set PMID:14718172
- RGD2 (GTPase-activating protein RGD2): null, heterozygous diploid, systematic mutation set PMID:14718172
- RGI2 (Rgi2p): null, heterozygous diploid, systematic mutation set PMID:14718172
- RIM21 (Rim21p): null, heterozygous diploid, systematic mutation set PMID:14718172
- RPC37 (DNA-directed RNA polymerase III subunit C37): null, heterozygous diploid, systematic mutation set PMID:14718172
- RPP2A (ribosomal protein P2 RPP2A): null, heterozygous diploid, systematic mutation set PMID:14718172
- SAS4 (Sas4p): null, heterozygous diploid, systematic mutation set PMID:14718172
- SKY1 (serine/threonine protein kinase SKY1): null, heterozygous diploid, systematic mutation set PMID:14718172
- SPG1 (Spg1p): null, heterozygous diploid, systematic mutation set PMID:14718172
- SPT16 (chromatin-remodeling protein SPT16): null, heterozygous diploid, systematic mutation set PMID:14718172
- SWI6 (transcriptional regulator SWI6): null, systematic mutation set, ≥ 50% reduction in growth relative to wt; involved a primary genome-wide screen, a repeat of the sen PMID:38778133
- SWP82 (Swp82p): null, heterozygous diploid, systematic mutation set PMID:14718172
- TMA16 (Tma16p): null, heterozygous diploid, systematic mutation set PMID:14718172
- TVP15 (Tvp15p): null, heterozygous diploid, systematic mutation set PMID:14718172
- URA1 (dihydroorotate dehydrogenase): null, heterozygous diploid, systematic mutation set PMID:14718172
- VHS3 (phosphopantothenoylcysteine decarboxylase complex subunit VHS3): null, heterozygous diploid, systematic mutation set PMID:14718172
- YBR226C: null, heterozygous diploid, systematic mutation set PMID:14718172
- YGR164W (uncharacterized protein): null, heterozygous diploid, systematic mutation set PMID:14718172
- YHI9 (Yhi9p): null, heterozygous diploid, systematic mutation set PMID:14718172
- YHR112C (putative cystathionine beta-lyase): null, heterozygous diploid, systematic mutation set PMID:14718172
- YIL028W: null, heterozygous diploid, systematic mutation set PMID:14718172
- YIL086C (uncharacterized protein): null, heterozygous diploid, systematic mutation set PMID:14718172
- YKL111C: null, heterozygous diploid, systematic mutation set PMID:14718172
- YLL044W: null, systematic mutation set, ≥ 50% reduction in growth relative to wt; involved a primary genome-wide screen, a repeat of the sen PMID:38778133
- YMR294W-A: null, heterozygous diploid, systematic mutation set PMID:14718172
- YOL014W (uncharacterized protein): null, heterozygous diploid, systematic mutation set PMID:14718172
- YPF1 (aspartic endopeptidase): null, heterozygous diploid, systematic mutation set PMID:14718172

Phenotype: resistance to chemicals: decreased (cymoxanil)
Parent terms: is a resistance to chemicals: decreased
